# bronchiectasis 1

Organism: Danio rerio
Source: Alliance of Genome Resources disease annotations
Evidence codes: IEA electronic annotation

A bronchiectasis that has material basis in mutation in the gene encoding the beta subunit of the epithelial sodium channel on chromosome 16p12.

Associated genes (1):
- cftr (CF transmembrane conductance regulator): implicated via orthology, IEA based on CFTR (Hsa)

Identifier: DOID:0080526
Synonyms: BESC1; bronchiectasis with or without elevated sweat chloride 1
Parent terms: is a autosomal dominant disease; is a bronchiectasis
